negative regulation of Fas signaling pathway (GO:1902045)
Homo sapiens, miEAA, GO Annotations indirect mature

microRNAs (82):
hsa-miR-106b-5p hsa-miR-124-3p hsa-miR-1304-5p hsa-miR-130a-3p hsa-miR-135a-5p hsa-miR-135b-5p hsa-miR-145-5p hsa-miR-155-5p hsa-miR-16-5p hsa-miR-17-5p hsa-miR-186-5p hsa-miR-193b-3p hsa-miR-19a-3p hsa-miR-19b-3p hsa-miR-2052 hsa-miR-20a-5p hsa-miR-20b-5p hsa-miR-222-3p hsa-miR-23a-3p hsa-miR-27a-3p hsa-miR-299-3p hsa-miR-302a-5p hsa-miR-3133 hsa-miR-329-5p hsa-miR-34a-3p
hsa-miR-3658 hsa-miR-3659 hsa-miR-3692-3p hsa-miR-377-5p hsa-miR-4252 hsa-miR-4265 hsa-miR-4279 hsa-miR-4296 hsa-miR-4322 hsa-miR-4477a hsa-miR-4511 hsa-miR-4668-3p hsa-miR-4736 hsa-miR-4742-3p hsa-miR-4766-3p hsa-miR-519d-3p hsa-miR-548a-3p hsa-miR-548a-5p hsa-miR-548ab hsa-miR-548ad-5p hsa-miR-548ae-5p hsa-miR-548ak hsa-miR-548am-5p hsa-miR-548ap-5p hsa-miR-548aq-5p
hsa-miR-548ar-5p hsa-miR-548as-5p hsa-miR-548au-5p hsa-miR-548av-5p hsa-miR-548ay-5p hsa-miR-548b-5p hsa-miR-548bb-5p hsa-miR-548c-5p hsa-miR-548d-5p hsa-miR-548h-5p hsa-miR-548i hsa-miR-548j-5p hsa-miR-548k hsa-miR-548l hsa-miR-548o-5p hsa-miR-548p hsa-miR-548w hsa-miR-548y hsa-miR-559 hsa-miR-5690 hsa-miR-6086 hsa-miR-655-5p hsa-miR-657 hsa-miR-6721-5p hsa-miR-675-3p
hsa-miR-6881-3p hsa-miR-6889-3p hsa-miR-7856-5p hsa-miR-8054 hsa-miR-8055 hsa-miR-877-3p hsa-miR-93-5p
